Transcription factor: EBF4 (EBF transcription factor 4)
Species: Homo sapiens
Database: ChEA3, ARCHS4 co-expression library
Content: the 300 genes whose expression follows the factor's most closely across public RNA-seq samples

Co-expressed genes (300):
TSTD1 SHC2 B4GALNT4 NLGN2 DDR1 ATN1 ACAP3 CADM4 PLXNB1 RPL38 MTSS2 SGSM2 CIC LRP3 TSC2 SDHDP2 ADGRL1 MEGF8 ZNF358 CSPG5 OBSL1 BTBD2 GPSM1 TMEM132A PRRC2B
PALM ADGRB1 GDI1 LRRC4B MAPK8IP1 ADGRB2 MTA1 CACNA1H PIK3R2 ABCD1P5 MAPK8IP3 PTPRS ARHGEF25 SIN3B PTOV1 DCHS1 DAB2IP SOX8 CBX3P9 CLIP2 MAPK11 PACS2 LLGL1 DUSP8 RPL31P12
ARVCF KIFC2 NRBP2 CNTFR CACNG4 NRXN2 CACNG7 APC2 TNK2 JUND RPS21P4 PRKACG SBF1 TNPO2 DTX3 SLC25A29 LTBP3 CSNK1E ARHGEF17 FGF6 PLXNB3 CIRBP RPL6P27 FAM219A CEACAMP1
SNRNP70 THRA PTMS TNRC18 OLIG2 PLCG1 MARCKSL1 LMTK3 DCLK2 MAZ PRR36 BRSK2 POLD2P1 FAM168A LINC00265-3P BCAM RIMS4 FAM171A2 ARHGAP33 NYAP1 PKD1 RRM2P2 CAMSAP3 RPL36P16 MAPT
INPP5J ZMIZ2 SH3GLB2 NCOR2 DNAJB2 MLLT1 KCNQ2 CASKIN2 SYNGAP1 ZNF853 KRT16P3 BRSK1 RAB11FIP3 ARHGAP39 NSMF STMN3 ANKRD13B CEP170B PCDHGC3 KIF1A CELF3 PKD1P1 ZC3H7B SCRIB EVI5L
RGMA RAI1 NPDC1 ABCA3 AMH NCAM1 ANAPC2 SLC25A23 CTXN1 SEPTIN3 TMEM259 FBXL19 TMEM94 SMO KIF12 SMARCA4 PRAMENP ABCA2 MAP3K10 FAM181B DVL3 MTCL2 PODXL2 PTPN23 CDC42BPB
AGAP1 CELSR2 MIB2 PRR12 WIZ TNS2 ASPNAT GABBR1 FBRSL1 SDC3 OLFM2 SCAF1 PPP1R12C HS6ST1 SREBF2 ANO8 B3GAT1 VEGFB CLIP3 GRIK5 TOM1L2 C1QL1 WNK2 TTBK1 NFATC4
MAPK8IP2 CLSTN3 EFS CLSTN1 DVL1 PIP5K1C LAMB2 GIT1 GPC1 SEZ6L2 HSF4 GDF1 CBARP CTNND2 SELENON ZSWIM8 TSPAN11 RHPN1 FOXP4 PRRC2A EFNA2 NUMA1 LRIG1 GOLM1 SMARCD3
PSD MAGED4B ARNT2 DTX1 ARFGAP1 OR10J3 TLE5 ULK1 HIP1R CDC42EP4 RHOB APLP1 PDZD4 NEURL4 HID1 TAOK2 KMT2B SPTBN2 KNDC1 PTK7 PPP1R16A NFIX SRCIN1 PLXNB2 KDM4B
ZNF512B CD81 VWA1 PTPRF DPYSL4 WDR6 FAM131B INTS1 RPS4XP21 RERE LZTS2 DAAM2 ADCY6 HIPK2 NPIPA1 LTBP4 CDH24 ASB17 MARK4 RAB11B THRAP3P1 LENG8 CASKIN1 ATP9A PIANP
GNAO1 FATE1 KLC2 ARHGAP9 HCN2 GFAP GOLGA2P7 TLE2 GNAS DLG4 H2AX CTIF KAT2A DGCR2 APP RALGDS NOTCH3 ZSCAN18 RETREG2 ELK1 MGAT5B ZNF664 ZDHHC8 ATP5MC1P3 ABAT
PCGF2 PHLDB1 PPFIA3 VARS2 NEO1 CHD3 BCAR1 RAP1GAP SREBF1 MAP7D1 ZBTB4 LINGO1 SCAMP5 CELSR3 SPTAN1 CPSF1 METRN ADRA2C RPS10P3 PLEKHB1 NR2F1 KDM5C MAST2 SOX2 GRIK3
